NONHSAG055089
Homo sapiens, miEAA, NPInter precursor

microRNAs (4):
hsa-mir-150 hsa-mir-181c hsa-mir-421 hsa-mir-181d
